# stridor

Organism: Homo sapiens
Source: Harmonizome dataset HPO Gene-Disease Associations
Set type: phenotype
Association: gene-phenotype associations by mapping disease genes to disease phenotypes
Measurement: association by data aggregation

Stridor is a high pitched sound resulting from turbulent air flow in the upper airway. (Human Phenotype Ontology, HP_0010307)

Genes (10):
D2HGDH, FLNA, IGHMBP2, PLP1, SCARF2, SCN4A, SLC25A1, SLC52A3, TRPV4, TSPYL1

Link: http://compbio.charite.de/hpoweb/showterm?id=HP:0010307
